Organism: Schizosaccharomyces pombe
Source: PomBase single-locus phenotype annotations

Genes whose perturbation gives this phenotype (3):
- ynd1 (apyrase): ynd1delta (deletion, Substance quantification) PMID:12686557
- mnl1 (alpha mannosidase Mnl1): mnl1delta (deletion, Enzyme assay data) PMID:16079177
- alg6 (glucosyltransferase Alg6): alg6delta (deletion, Chromatography) PMID:9813085

Phenotype: increased Man9GlcNAc level
A cell phenotype observed in the vegetative growth phase of the life cycle in which the amount of Man9GlcNAc2 measured in a cell is higher than normal. Man9GlcNAc2 is any N-glycan that consists of a branched undecasaccharide consisting of nine D-mannosyl residues and two N-acetylglucosamine residues.
Identifier: FYPO:0001145
Synonyms: increased cellular Man9GlcNAc level; increased Man9GlcNAc level during vegetative growth; increased Man9GlcNAc2 level
Parent terms: is a increased polysaccharide level during vegetative growth
